Organism: Macaca mulatta
Source: Gene Ontology annotations
Aspect: biological process
Evidence codes: IEA electronic annotation

Genes annotated directly (2):
- CLN3 (CLN3 lysosomal/endosomal transmembrane protein, battenin): involved in, IEA
- FA2H (fatty acid 2-hydroxylase): involved in, IEA

Further genes annotated to more specific terms (8):
ARFGAP3 CAV1 CAV2 CAV3 EMP2 FLOT1 ILK PACSIN2

GO term: plasma membrane raft organization
A process that is carried out at the cellular level which results in the assembly, arrangement of constituent parts, or disassembly of plasma membrane rafts.
Identifier: GO:0044857
Parent terms: is a membrane raft organization; part of plasma membrane organization
Child terms with annotated genes: plasma membrane raft assembly (8)
